Gene list: Diurnally Regulated Genes with Circadian Orthologs Mus musculus WP1268
Species: Mus musculus
Database: Enrichr library WikiPathways 2016
Set type: genes taking part in a curated pathway
Resource: http://www.wikipathways.org/index.php/Download_Pathways

Genes (48):
Ucp3 Tubb3 Nr1d2 Ppp2cb Cry1 Idi1 Cebpb HLA-DMA Clock Per1 Per2 Vapa Ugp2 Tob1 Etv6 Cbx3 Gstm3 Psma4 Bmal1 Hspa8 Tab2 Dnaja1 Eif4g2 Dazap2 Klf9
Cry2 Sumo3 Sf3a3 Stbd1 Myf6 Cldn5 Herpud1 Qki Rbpms Pura Gfra1 Ppp1r3c Gstp1 Erc2 Ncoa4 Nckap1 G0s2 Pigf Azin1 Sumo1 Btg1 Zfr H2bc15
